Mature_cell
Homo sapiens, Enrichr library Jensen TISSUES

Set type: genes or proteins expressed in a tissue or cell type
Resource: http://tissues.jensenlab.org/

Genes (10):
CSF2, CD8A, CD4, KITLG, CSF3, KIT, CD48, CD34, CSF1, IL3
